Organism: Homo sapiens
Source: DISEASES (Jensen lab), knowledge channel; confidence from 1 to 5

Genes annotated directly (2):
- FBN1 (fibrillin 1): confidence 5, MedlinePlus
- ADAMTSL4 (ADAMTS like 4): confidence 5, MedlinePlus

Genes annotated directly: confidence 4, UniProtKB-KW (99):
- CRYBB3 (crystallin beta B3)
- MYH9 (myosin heavy chain 9)
- CRYGB (crystallin gamma B)
- COL2A1 (collagen type II alpha 1 chain)
- PIK3C2A (phosphatidylinositol-4-phosphate 3-kinase catalytic subunit type 2 alpha)
- DMPK (DM1 protein kinase)
- WFS1 (wolframin ER transmembrane glycoprotein)
- RECQL4 (RecQ like helicase 4)
- SLC33A1 (solute carrier family 33 member 1)
- RAB3GAP1 (RAB3 GTPase activating protein catalytic subunit 1)
- TKFC (triokinase and FMN cyclase)
- EPHA2 (EPH receptor A2)
- NOP10 (NOP10 ribonucleoprotein)
- GCNT2 (glucosaminyl (N-acetyl) transferase 2 (I blood group))
- RDH11 (retinol dehydrogenase 11)
- IARS2 (isoleucyl-tRNA synthetase 2, mitochondrial)
- LSS (lanosterol synthase)
- COL11A1 (collagen type XI alpha 1 chain)
- VIM (vimentin)
- GNPAT (glyceronephosphate O-acyltransferase)
- LIM2
- MVK (mevalonate kinase)
- ABHD5 (abhydrolase domain containing 5, lysophosphatidic acid acyltransferase)
- PEX7 (peroxisomal biogenesis factor 7)
- ABHD12 (abhydrolase domain containing 12, lysophospholipase)
- UNC45B (unc-45 myosin chaperone B)
- TDRD7 (tudor domain containing 7)
- PISD (phosphatidylserine decarboxylase)
- BFSP1 (beaded filament structural protein 1)
- VPS4A (vacuolar protein sorting 4 homolog A)
- ERCC6 (ERCC excision repair 6, chromatin remodeling factor)
- MSMO1 (methylsterol monooxygenase 1)
- OPA3 (outer mitochondrial membrane lipid metabolism regulator OPA3)
- INPP5K (inositol polyphosphate-5-phosphatase K)
- FOXE3 (forkhead box E3)
- ARL2 (ARF like GTPase 2)
- CTDP1 (CTD phosphatase 1)
- CRYGS (crystallin gamma S)
- LOC102724652 (crystallin alpha A2)
- CRYBA1 (crystallin beta A1)
- MAF (MAF bZIP transcription factor)
- NHS (NHS actin remodeling regulator)
- CLPB (ClpB family mitochondrial disaggregase)
- TRPM3 (transient receptor potential cation channel subfamily M member 3)
- HMX1 (H6 family homeobox 1)
- GFER (growth factor, augmenter of liver regeneration)
- EPG5 (ectopic P-granules 5 autophagy tethering factor)
- NUP188 (nucleoporin 188)
- DKC1 (dyskerin pseudouridine synthase 1)
- KCNA4 (potassium voltage-gated channel subfamily A member 4)
- HYCC1 (hyccin PI4KA lipid kinase complex subunit 1)
- CRYAA (crystallin alpha A)
- MT-CYB (mitochondrially encoded cytochrome b)
- AGK (acylglycerol kinase)
- LEMD2 (LEM domain nuclear envelope protein 2)
- PHYH (phytanoyl-CoA 2-hydroxylase)
- CYP27A1 (cytochrome P450 family 27 subfamily A member 1)
- AGPS (alkylglycerone phosphate synthase)
- ERCC1 (ERCC excision repair 1, endonuclease non-catalytic subunit)
- CRYBB1 (crystallin beta B1)
- SLC16A12 (solute carrier family 16 member 12)
- SRD5A3 (steroid 5 alpha-reductase 3)
- BFSP2 (beaded filament structural protein 2)
- GJA3 (gap junction protein alpha 3)
- GLS (glutaminase)
- MED27 (mediator complex subunit 27)
- PITX3 (paired like homeodomain 3)
- LONP1 (lon peptidase 1, mitochondrial)
- MIP
- RAB3GAP2 (RAB3 GTPase activating non-catalytic protein subunit 2)
- SIX6 (SIX homeobox 6)
- OCRL (OCRL inositol polyphosphate-5-phosphatase)
- SIPA1L3 (signal induced proliferation associated 1 like 3)
- FTL (ferritin light chain)
- GJA8 (gap junction protein alpha 8)
- CRYAB (crystallin alpha B)
- VCAN (versican)
- CRYGC (crystallin gamma C)
- DNMBP (dynamin binding protein)
- KCNJ13 (potassium inwardly rectifying channel subfamily J member 13)
- CRYGD (crystallin gamma D)
- PANK4 (pantothenate kinase 4 (inactive))
- GALK1 (galactokinase 1)
- ERCC2 (ERCC excision repair 2, TFIIH core complex helicase subunit)
- CRYBB2 (crystallin beta B2)
- CRYBA4 (crystallin beta A4)
- FAR1 (fatty acyl-CoA reductase 1)
- FYCO1 (FYVE and coiled-coil domain autophagy adaptor 1)
- SMG8 (SMG8 nonsense mediated mRNA decay factor)
- COPB1 (coat protein complex I subunit beta 1)
- CHMP4B (charged multivesicular body protein 4B)
- VSX2 (visual system homeobox 2)
- GJA1 (gap junction protein alpha 1)
- GALT (galactose-1-phosphate uridylyltransferase)
- HSF4 (heat shock transcription factor 4)
- PSMC3 (proteasome 26S subunit, ATPase 3)
- SLC2A1 (solute carrier family 2 member 1)
- EBP (EBP cholestenol delta-isomerase)
- CRYBA2 (crystallin beta A2)

Further genes annotated to more specific terms (17):
APP, TBC1D20, SDC2, ITM2B, SDC1, APCS, SIL1, SERPINA3, GPC1, CLU, AGRN, BCOR, SDC3, RAB18, CST3, APOE, HSPG2

Term: lens disease
An eye disease that affects the lens of the eye, which is the transparent disc that focuses light to the photosensors in the back of the eye.
Identifier: DOID:110
Synonyms: lens diseases
Parent terms: is a eye disease
Child terms with annotated genes: lens subluxation (3); cataract (116)
